Organism: Mus musculus
Source: miEAA, miRWalk GO mature

microRNAs (11):
- mmu-miR-136-5p
- mmu-miR-15a-5p
- mmu-miR-17-5p
- mmu-miR-297a-5p
- mmu-miR-301b-3p
- mmu-miR-324-3p
- mmu-miR-340-5p
- mmu-miR-362-5p
- mmu-miR-541-5p
- mmu-miR-7b-5p
- mmu-miR-9-5p

microRNA set: GO0005798 golgi associated vesicle
